Gene set: Amaurosis Fugax
Species: Homo sapiens
Database: Enrichr library DisGeNET
Set type: genes associated with a disease
Resource: https://www.disgenet.org

Genes (11):
- ADA2 (adenosine deaminase 2)
- CALR (calreticulin)
- GIP (gastric inhibitory polypeptide)
- JAK2 (Janus kinase 2)
- MMP1 (matrix metallopeptidase 1)
- MPL (MPL proto-oncogene, thrombopoietin receptor)
- NOTCH3 (notch receptor 3)
- SH2B3 (SH2B adaptor protein 3)
- SPP1 (secreted phosphoprotein 1)
- TET2 (tet methylcytosine dioxygenase 2)
- TP53 (tumor protein p53)
